Compound: NITROGLYCERIN
Species: Homo sapiens
Database: DGIdb

Targets (13):
- UGCG (UDP-glucose ceramide glucosyltransferase): TTD
- ALDH2 (aldehyde dehydrogenase 2 family member): PharmGKB
- HRAS (HRas proto-oncogene, GTPase): NCI
- NPR1 (natriuretic peptide receptor 1): TEND, TdgClinicalTrial
- GUCY1A2 (guanylate cyclase 1 soluble subunit alpha 2): activator; ChEMBL
- EGFR (epidermal growth factor receptor): TTD
- GUCY1B2 (guanylate cyclase 1 soluble subunit beta 2 (pseudogene)): activator; ChEMBL
- MAPK3 (mitogen-activated protein kinase 3): NCI
- GUCY1B1 (guanylate cyclase 1 soluble subunit beta 1): activator; ChEMBL
- HIF1A (hypoxia inducible factor 1 subunit alpha): inhibitor; MyCancerGenomeClinicalTrial
- G6PD (glucose-6-phosphate dehydrogenase): PharmGKB
- GSTM1 (glutathione S-transferase mu 1): NCI
- GUCY1A1 (guanylate cyclase 1 soluble subunit alpha 1): activator; ChEMBL
